Organism: Homo sapiens
Source: Harmonizome dataset GeneRIF Biological Term Annotations
Set type: biological term
Association: gene-biological term associations from literature-supported statements describing functions of genes
Measurement: association by literature curation

Genes (10):
CCDC88A, EGFR, NOS3, PPARA, PPARG, PTK2, SMAD2, TGFB1, TGFBR1, ZNF580

Gene set: migrationproliferation
